# resistance to chemicals: decreased (rapamycin)

Organism: Nakaseomyces glabratus CBS 138
Source: Candida Genome Database phenotype annotations

Genes whose perturbation gives this phenotype (1):
- CHS3B (CHS3B): null, haploid, classical genetics, sensitivity was increased approximately 250-fold compared to control strain PMID:21453325

Parent terms: is a resistance to chemicals: decreased
